hypothalamus cell migration
Sus scrofa, Gene Ontology annotations

The directed movement of a cell into the hypothalamus region of the forebrain.

Identifier: GO:0021855
Parent terms: is a cell migration; part of hypothalamus development
Child terms with annotated genes: hypothalamic tangential migration using cell-axon interactions (6)
Aspect: biological process
Evidence codes: IEA electronic annotation

Genes annotated directly (1):
- FOXB1 (forkhead box B1): involved in, IEA

Further genes annotated to more specific terms (6):
PLXNA1, NRP2, NDNF, PLXNA3, NRP1, SEMA3E
